Organism: Dictyostelium discoideum
Source: Gene Ontology annotations
Aspect: cellular component
Evidence codes: IBA biological aspect of ancestor

Genes annotated directly (1):
- prp18 (hypothetical protein): part of, IBA

GO term: U2-type post-spliceosomal complex
A spliceosomal complex that is formed following the second splicing event and contains the spliced product, the excised intron, and three snRNPs, U5, U2 and U6.
Identifier: GO:0071021
Synonyms: major post-spliceosomal complex
Parent terms: is a U2-type spliceosomal complex; is a post-spliceosomal complex
